Organism: Mus musculus
Source: miEAA, GO Annotations indirect mature

microRNAs (65):
mmu-let-7a-5p, mmu-let-7b-5p, mmu-let-7c-5p, mmu-let-7d-5p, mmu-let-7e-5p, mmu-let-7f-5p, mmu-let-7g-5p, mmu-let-7i-5p, mmu-miR-101a-3p, mmu-miR-101b-3p, mmu-miR-1187, mmu-miR-126a-5p, mmu-miR-139-5p, mmu-miR-155-5p, mmu-miR-15a-5p, mmu-miR-16-5p, mmu-miR-17-5p, mmu-miR-181a-5p, mmu-miR-1904, mmu-miR-1912-3p, mmu-miR-195a-5p, mmu-miR-1961, mmu-miR-202-3p, mmu-miR-204-5p, mmu-miR-210-3p,
mmu-miR-291a-5p, mmu-miR-291b-5p, mmu-miR-301b-3p, mmu-miR-3098-3p, mmu-miR-3105-3p, mmu-miR-340-5p, mmu-miR-344d-3p, mmu-miR-344e-3p, mmu-miR-34a-5p, mmu-miR-362-5p, mmu-miR-382-5p, mmu-miR-410-3p, mmu-miR-425-5p, mmu-miR-429-3p, mmu-miR-448-3p, mmu-miR-449a-5p, mmu-miR-466a-5p, mmu-miR-466d-5p, mmu-miR-466e-5p, mmu-miR-466i-5p, mmu-miR-466k, mmu-miR-466l-5p, mmu-miR-466p-5p, mmu-miR-471-3p, mmu-miR-488-3p,
mmu-miR-497a-5p, mmu-miR-503-5p, mmu-miR-511-3p, mmu-miR-590-3p, mmu-miR-669a-3-3p, mmu-miR-669a-3p, mmu-miR-669h-3p, mmu-miR-669i, mmu-miR-669j, mmu-miR-669k-3p, mmu-miR-669o-3p, mmu-miR-675-3p, mmu-miR-758-3p, mmu-miR-7b-5p, mmu-miR-98-5p

microRNA set: stem cell development (GO:0048864)
